Organism: Saccharomyces cerevisiae S288C
Source: Gene Ontology annotations
Aspect: biological process
Further genes annotated only to more specific terms: 419
Evidence codes: IEA electronic annotation

Genes annotated directly: involved in, IEA (6):
- HXK2 (hexokinase 2)
- HXK1 (hexokinase 1)
- PHO8 (alkaline phosphatase PHO8)
- GPI13 (mannose-ethanolamine phosphotransferase GPI13)
- NPP1 (nucleotide diphosphatase/phosphodiesterase NPP1)
- NPP2 (nucleotide diphosphatase/phosphodiesterase NPP2)

GO term: organophosphate metabolic process
The chemical reactions and pathways involving organophosphates, any phosphate-containing organic compound.
Identifier: GO:0019637
Synonyms: organophosphate metabolism
Parent terms: is a phosphorus metabolic process
Child terms with annotated genes: fructose 6-phosphate metabolic process (2); fructose 2,6-bisphosphate metabolic process (4); phospholipid metabolic process (162); nucleoside phosphate metabolic process (235); glucose 1-phosphate metabolic process (2); glyceraldehyde-3-phosphate metabolic process (7); ribose phosphate metabolic process (105); fructose 1,6-bisphosphate metabolic process (2); beta-D-galactose catabolic process via UDP-galactose, Leloir pathway (5); thiamine diphosphate metabolic process (8); pyridoxal 5'-phosphate metabolic process (10); inositol phosphate metabolic process (10); organophosphate catabolic process (61); glucose 6-phosphate metabolic process (21); alditol phosphate metabolic process (5); organophosphate biosynthetic process (280)
